Organism: Rattus norvegicus
Source: ChIP-Atlas target genes
Method: ChIP-seq peaks within 1 kb of the transcription start site, averaged over public experiments; at most 1,000 genes are listed

Genes ranked by mean peak score (1000):
Angptl8 Akr1c13 Hrgl1 Hrg Prrg2 Nosip Cxcl10 Sult1e1 Fezf1 Hgfac Sptssb Fgfr4 Hacl1 Nr2f6 LOC499584 Alb Tle4 Ugt1a5 Zfp874b Ftl1 Sema4a Gramd2b Tm4sf4 Arhgap24 Hey2
Prodh2 F13b Igfbp1 Adcy6 Klkb1 Fkbp4 Rassf7 Apcs Akr1c12 Gpr39 Sox2 Egr1 Cfhr4 Gc Tmt1a Supv3l1 Pck1 Nmnat3 Esd Coa3 C8a Gltpd2 Snx4 Pemt Slc10a2
Slc6a13 Herpud2 Pcbd1 Golt1a Elf3 Hnrnpul2 Afm C4bpa Arfgap2 Ugt2b1 Pigu Eif3c Cdc42ep4 Gcsh Immt Pbld1 Senp8 Myo9a Paqr9 G6pc1 Or2v2c Nr5a2 Tmem86b Sult1c2a Vezf1
Ugt1a3 Serpina4 Kng2 Kng1 Dnaaf9 Ccni Sgk2 Zbtb21 Sp4 Cutal Sult2a6 Mia2 Dcaf11 Pik3c2g Slc22a28 Apoh Crp Albfm1 Cyp2c6 Hao2 Pnpla1 Vkorc1 Hoga1 Irak2 Ddc
Hnf4g Cpn1 Lipc Usp53 Or51a39 Snrpc Xrn1 Osr2 Ola1 Cyp2e1 Serpina10 Xbp1 Irx2 Slc16a7 Rb1 Itm2b C5 Mmd Pik3r3 Actr3 Zfp655 Rimoc1 Habp2 Trpm2 Or2v2b
Rnf186 Slc26a8 Mapk14 Tbck Aimp1 Mthfs Esyt2 Neurl3 Gal3st1 Tpk1 Wdr41 Ptdss1 Mterf3 Ferry3 Rad51ap1 Pex7 Tfrc Ppp2r5c Lnpep Hpn Slc17a2 Slc23a1 Gckr St6gal1 Dhps
Skap2 Ubqln1 Tmem252 Angptl3 Leap2 C13h1orf53 Fga Slbp Poli Rbp4 Or51a25b Wbp4 Rpn2 Degs1 Nr1h4 Gcdh Hnf4a Hao1 Gnpnat1 Pklr Calm2 Cenpu Siae Fgb Pak4
Glyatl2 Usp1 Cluh Pcsk9 Brpf1 Cdk19 Cul2 Cpb2 Klhl9 Mvk Gpd1 Igf2bp3 Calm3 Gatad2b C8h11orf65 Catsperg Spryd7 Rnf111 Gsta2 Serping1 Fah Mettl25 Ccdc59 Hdac2 Dpp4
Msh5 Cltc Tmem250 Fbxo4 Cyp2c13 Nat8f1 Arhgef12 Hspe1 Hspd1 Rrs1 Smim15 Gas2 Ugt2b34 Sod2 Cstf3 Ftcd Copg2 Rnls Igsf5 Prkaa2 Cdkn2b Cacng2 Prkra Slc7a15 Pole4
Dlx1 Aatf Dpp9 Ppm1l Faf1 Ints10 Gar1 Pgm1 Prkab2 Dkc1 Ptgr2 Erlin2 Gorasp2 Kdm3a Taf9 Rad17 Ak6 Irx5 Lsm6 Trpm7 Rab5b Plg Get4 Slc33a1 Cpm
Tsga10 Sult2a1 Wwc2 Marchf2 Pole3 C5h9orf43 Fam107b Fkbp3 Gpr155 Trim13 Inmt Cat Srsf1 Mcu Yipf6 Rita1 Ddx54 Zfp511 Pum3 Qtman Dnai4 Lrpprc Arhgap12 Slc25a25 Zfat
Afg1l Tsn Grk5 Cfap20 Phlpp1 Klf15 Rbm18 Mrrf Sacm1l Mapkbp1 Tnpo2 Galnt10 Ptpn2 Mgst1 Ogdh Hexim2 Dtnb Errfi1 Rap2a Atp6v1c1 Frmd6 Wwox Ptpa Myl12b Crat
Isl1 Efcab14 Uchl3 Baz1b Tars1 Rab1a Nadk2 Kctd9 Cdca2 Med16 Zbtb35 Cdk5rap2 Brcc3 Pabpc1 Zfyve1 Timm10 Ap1s2 Ttc21b Trappc6b Pip5k1c Mob4 Commd3 Atg12 Ap3s1 Zfand3
Mcur1 Mapk8 Lrrc63 Mtf2 Fabp2 Fam111a Ccng2 Pes1 Erc1 Akr1c3 Rfk Cbx8 Prex1 Cyp51 Ube2b Map2k7 Pkn2 Mff Cox5a Fra10ac1 Gnl3 Tbc1d7 Smim12 Eif4enif1 Napg
Pde4d Ing3 Gbe1 Pip4k2b Proser1 Epha7 Srd5a1 Nsun2 Arf6 Serpina7 Cenpn Zranb2 Ss18 Cdca4 Zic4 Mcm7 Ap4m1 Wdfy2 Mrpl45 Eef1a1 Dnaaf10 Ssbp3 Pno1 Akirin1 Fbxl3
Rbm27 Usp47 Rps12 Vta1 Poc5 Fntb Nat1 Rpl9 Lias Bloc1s1 Vdac2 Fhip1b Phospho1 Pde8a Ric8a Osbpl8 Bet1l Adtrp Pi4k2a Rnf7 Haao Anpep Rwdd1 Ugt1a1 Mtmr10
Larp7 Cbx3 Trmo Eed Cyp2c7 Leprot Mef2a Rdm1 Vps26c Kynu Hexa Echdc1 Ndufaf5 Esf1 Capn5 Rasa1 Pskh1 Vps13b Virma Xdh Mbd3 Slco5a1 Acot5 Tfg Smim13
Dstn Polr3f Chmp3 Gjb1 Ttc39d Srsf7 Pitpnb Coxfa4 Eif3a Secisbp2 Rheb Polr3b Rap2b Nampt Zbtb44 Msh3 Dhfr Tcaim Parp2 Kif16b Atpaf2 Tmed2 Sesn3 Snx30 Ppp4r4
Smim8 Natd1 Etv5 Hdgfl2 Fos Gss Casc3 Asb7 Fabp1 Rmp64 Guf1 Cisd2 Nhlrc2 Zhx1 Ssr1 Lamtor5 Stk25 Agt Ces1c Zbtb40 Tmem17 Rabep2 Itprid2 Fdx2 Nuf2
Uqcrh Lrrc41 Khsrp Hbs1l Pla1a Notch2 Stk3 Dis3l2 Sav1 Gpn3 Fam216a Abhd16a Raly Usp28 Tarbp2 Pdp1 Slc35f5 Rad23b Zfp518a Utp3 Ube2q1 Large1 Cmss1 Trmt2a Ranbp1
Polr3g Med6 Mblac2 Gtf2h5 Atg101 Them4 Spopfm2l2 Adprh Atad2 Ric8b Pum1 Pou2f1 Hps5 Gtf2h1 Dnm2 Dnajb12 Acot2 Tmem41b Stag1 Prkci Dnaaf19 Lekr1 Fcgrt Ep400 Tle1
Nmt2 Gtf3c4 Ddx31 Vcl Phyhd1 Nup58 Zfp438 Yeats4 Gnb2 Flcn Adpgk Rps6ka5 Pdap1 Bud31 Apoo Usp20 Tatdn2 Slc25a45 Mtrfr C3h9orf78 Mphosph9 Sypl1 Naa30 Rpl22 Gtf3c2
Secisbp2l Pyroxd1 Pkd1 Miso1 Smc2 Pros1 Zfp397 Ankrd23 Tdrd3 Myo10 Aco1 Prrc1 Ate1 Wtap Nubp1 Rps27a Mrs2 Dgat1 Clhc1 Chtop Sf1 Ube2f Magi1 Mettl9 Exoc5
Cldn14 Ap5m1 Lect2 Cyth1 Qrich1 Vti1b Strn Hacl2 Rtn3 Rce1 Kdm4c Aph1a Ncoa5 Gid8 Trmt5 Slc38a6 Acaa2 Ugt2b35 Yipf4 Setd3 Ccnk Srxn1 Slc17a3 Notch1 Hibadh
Rpia Usp48 Prpf40a Lap3 Arl6ip6 Jrkl Ccdc82 Kmt5b Gpd2 Cnp Zc3h7b Brf1 Rundc3b Rab11fip1 Opn3 Higd1a Cfh Arhgap17 Acot3 Ube2d3 Ints13 Iffo2 Fgfr1op2 Cep55 Grhpr
Calm1 Rnf14 Bnip2 Upf3a Ttc36 Ppp3ca Prkdc Mcm4 Chmp7 Vamp3 Trim25 Mcrs1 Ddx39a Arih2 Ap1s3 Smarcad1 Rcbtb1 Myl12a Golga4 Dusp23 Qsox1 Ero1a Epm2a Nhej1 Mrps11
Mrpl46 Fabp7 Cep295 Aktip A1cf Rps6ka3 Tmem39b Oga Khdrbs1 Ccdc107 Trib1 Tdg Rragc Stard3nl Kdm4b Atl2 Abcc2 Septin11 Gmcl1 Ubtd1 Ripk2 Pcsk7 Mms19 Acer2 Zfyve27
Zdhhc1 Tmbim6 Atp9b Uap1 Inpp5k Cyp2b3 Cox7a2l Drc8 Cct8 C8h11orf71 Rbm7 Farsb Tm2d1 Patj Gata4 Dclre1a C4bpb Coq2 Cd36 Twf1 Smad3 Mlf2 Brox Armc8 Aida
Ripk1 Dnajc5 Tsacc Cct3 Thap1 Setd5 Mdm2 Jak2 Slc35a5 Kitlg Atg3 Ebag9 Cwf19l2 Slc25a15 Cd164 Rpl37 Pias3 Fars2 Azin1 Myh9 Dennd6b Atxn7l3b Taco1 Agl Guk1
Fzr1 Cryz Rpp14 Stra6l Lin7c Letmd1 Dnajc19 Idh1 Zfp868 Ttr Opa1 Krcc1 Pink1 Pdxdc1 Etv6 Crocc Atp7b Alg11 Smarca4 Smad1 Fbxo22 Snrnp70 Fbxo33 Txnrd1 RT1-CE4
Nsmce4a Metap1d H2az2 C3 Ssb Nectin3 Iba57 Snx18 Fam53a Mtmr3 Eif4b Ccdc91 Trpc4ap Agps Tmem186 Stt3b Pmm2 Nolc1 Gtf2e2 N4bp2l2 Itgb1bp1 Fitm2 Cpsf3 Atg4c Fzd1
Cycs Coprs Pdcd6ip Mob1a Micu3 Nucks1 Minpp1 Ctcf Sfr1 Ahsa2 Zc3h15 Sec31a Hes1 Tada3 Sh3kbp1 Map4k5 Atl1 Arpc4 Strn3 Pxmp2 Pole Klhl24 Dnaaf5 Bhlhe40 Ap4s1
Pnpt1 Pard6b Dnajc16 Tat Retreg2 Ppp2r5a Limk1 Cnppd1 Xpo7 Thap4 Abtb1 Utp15 Slc25a16 Ankra2 Fdx1 Eif4a2 Trip12 Ninj1 Fbxo36 Spred1 RT1-CE14 Prpf39 Ankhd1 Gars1 Rpp38
D2hgdh Aasdhppt Cep83 Adss2 Tor1aip1 Noct Frg1 Dipk2a Wee1 Mnt Crem Colgalt1 Xpot Slc22a18 Nup42 Nsmce3 Azi2 Angel1 Slc12a4 Rnase4 Rbms1 Npas4 Ndst2 Fam241a Srpra
Paf1 Med29 Serpina6 Rpp30 Kpna3 Cry1 Cggbp1 Tmem167b Nek1 Alkbh5 Thnsl1 Spink1l Sdf4 Enkur Commd10 B3galt6 Dlst Adprs Otud7b Nck1 Mtx2 Ikzf5 Acadsb Smc4 Pax6
Ift80 Camsap1 Ptpn13 Cds2 Arl6 Rab10 Map3k2 Etfa Xpc Lsm3 Hdac4 Wasl Slc30a5 Exosc7 Exoc6 Dck Uso1 Szrd1 Scyl1 Rps23 Mttp Adam10 Zdhhc12 Cactin Adnp
Usp34 Upf2 Ugt2b Septin2 Hdlbp Denr Atp5mc3 Tti2 Eif3f Sugct Ppp4r3b Mplkip Me2 Slain2 Lmnb1 Mbip Cnnm3 Arpc5l Ap3m1 Adk Trappc2l Gtpbp1 Galns Fam162a Mix23
Spry1 Scamp1 Hspa14 Fbxl4 Erlin1 Cdnf Mdh1b Hnrnpd Cdkn2aip Arhgap11a Alg6 RT1-CE7 RT1-CE11 Hmgxb4 Atg5 Lbp Eif5 Prepl Ccna2 Camkmt Sinhcaf Serp1 Fam221b Eif2a Dcaf10
Prmt3 Trrap Tbxas1 Tmem126b Foxj2 Vnn3 Czib Slc10a1 Nus1 Rnasek Mbl1 Dync1i2 Chaf1b Asb1 Tars3 Rnf215 Wdr91 Mmaa Zfp52 Rpl3 Rhbdd3 Rdh14 Rb1cc1 Mrps30 Mat2a
Lgr5 Klhl7 Hus1 Ewsr1 Lypla1 Trim39 C4h2orf42 Papss1 Dynll2 Pcca Dnajb1 Ythdc1 Clybl Tigd5 Nr4a1 Ndufs1 Mrpl35 Hspa9 Fancc Enpep Eef1b2 Bcl6 Vrk1 Gins1 Fnbp4

Factor: Hnf1a (HNF1 homeobox A)
